Set: GOMF_SUCCINATE_TRANSMEMBRANE_TRANSPORTER_ACTIVITY
Species: Homo sapiens
Database: MSigDB 2026.2.Hs, GO molecular function
Description: succinate transmembrane transporter activity
Exact source: GO:0015141

Members (6):
SLC13A2, SLC13A3, SLC13A5, SLC16A1, SLC25A1, SLC25A10
